Organism: Homo sapiens
Source: Harmonizome dataset GWASdb SNP-Phenotype Associations
Set type: phenotype
Association: gene-phenotype associations by manual GWAS curation
Measurement: genetic association by data aggregation from genome-wide association and other genetic association studies

Genes (1639):
HLA-DRA, TSBP1, IL23R, ACKR1, NOTCH4, ABO, LPP, APOC1, TNXB, STAT4, GGT1, HLA-DQA1, HERC2, APOE, BTNL2, FADS1, TOMM40, GCKR, F7, TAP2, HECTD4, SLC2A9, ATG16L1, HLA-DPA1, LPA,
PSORS1C1, LDLR, HLA-DQB2, BAG6, BLTP1, MC1R, C2, MYRF, ATXN2, UGT1A10, CSMD1, CFB, PRRC2A, CETP, OCA2, CARINH, DLGAP5, LGALS3, ALDH2, CDH13, MSH5, CELSR2, GLIS3, HLA-DPB1, ATG14,
FTO, FADS2, HLA-DQA2, FBXO34, CDKAL1, TMEM258, ITGAM, SH2B3, OTUD3, ERBB3, RBFOX1, EHMT2, CLEC16A, LIPC, APOB, IRF4, HSPA1L, HLA-F-AS1, TCF19, HBB, TNPO3, NAA25, IL33R, MCCD1, CCND3,
NRXN2, LUC7L, FEN1, FHIT, WHR1, OPCML, BACH2, ETS1, TMPRSS6, GABRG3, SLC22A12, G6PC2, CFH, RNF5, NECTIN2, ZMIZ1, PTPRD, SOX5, PUS10, IL13, NKX2-3, HLA-DMB, PPT2, NRG1, HFE,
SKIC2, IL2RA, LACC1, POU5F1, SLC44A4, CTSH, ZGPAT, SCN10A, HLA-DQB1, HNF1A, MUCL3, MST1, WDHD1, MAPK1IP1L, BCHE, FUT2, TAGAP, SOCS4, CTNNA3, GSDMB, NKAIN2, ABCG2, FUT6, CD58, PON1,
PTPN2, TRAF1, CDKN2B-AS1, PROCR, NPAS3, TNFRSF1A, JAZF1, HPR, ARMS2, PLCL2, EVI5, TNIP1, DOCK7, C6orf15, PNPLA3, CCHCR1, KCNMA1, CTNND2, TNFAIP3, ARHGEF3, GPC5, WWOX, ELMO1, TNFSF15, CARMIL1,
ANKRD55, ERBB4, AHI1, HLA-DRB4, CEP43, PRKN, RYR2, UNC119B, MTNR1B, AGBL1, SP140, SLC24A3, CNTNAP2, PVT1, FANCA, AGER, TRIM31, MACROD2, MMEL1, MUC22, SPRED2, AGXT2, TNFSF14, UGT1A1, MYH7B,
BRD2, SLIT3, LRRC4C, ASTN2, CASR, CTNNA2, BANK1, MTHFR, TENM4, DDX39B, FGFR2, ALMS1, STAT3, PRKCE, CCR6, GRM7, RBMS3, HLA-C, IFIH1, CTLA4, KIF1B, UGT1A3, NRXN1, CNTN5, NOD2,
CLSTN2, CYP24A1, CD86, LOC100294145, ROBO2, AFG3L1P, CDSN, SIRPG, NRG3, TERT, SMAD3, INAVA, G6PD, CD69, DAB1, WDR1, PRKD2, SLC14A2, LOC349160, HLA-DMA, PRKAG2, SGCZ, ARHGAP31, MICA, RELN,
CNTN4, TRAPPC9, DNM3, PARD3B, ICAM1, UGT1A6, F13A1, NTM, DSCAM, MYH6, ABCG8, LRP1B, UBASH3A, SURF4, HMGCR, APOM, UGT1A7, CDK10, CD247, CHRNA3, ABCA1, F5, PCSK5, HS6ST3, KSR2,
OR51B5, NCKAP5, HORMAD2, ASIC2, TIAM1, RORA, ATXN2L, SLC9A9, CBLB, CACNA1C, KCNQ1, MROH2A, THRB, TCF7L2, MAGI1, DLG2, ALK, MICB, METTL1, SUGP1, SBNO2, DLGAP1, GPC6, UGT1A8, FRMD4A,
HDAC9, VKORC1, DSCAML1, AK5, NCOA5, KANK1, CACNA2D1, TMEM132D, VAV2, TIMMDC1, HLA-DOB, EDEM2, IL7R, CPS1, PHACTR2, TBPL2, LDB2, SYN3, IGF2, STAT2, CD226, PCDH15, AKAP13, GRIK1, CD6,
NUP93, NALF1, PDE4D, BRAP, ARHGEF10, ICOSLG, DHX16, MUC21, ICOS, SCN5A, KNG1, ETV6, NELFE, MAPT, ITLN1, GCH1, RCL1, ST6GALNAC3, PTGFRN, MAPK1, HSPA1B, UBE2L3, MYNN, SLC30A7, TRIM26,
SKAP2, PTPRN2, ERG, TRPC4AP, SPATA33, PLEK, ITPR1, KDM4C, PXK, CHRM2, CADM2, POC1B, MALT1, CD40, PTPRT, PDZD2, MGAT5, NELL1, ZPR1, DPEP1, PRKG1, RREB1, ADAD1, PDZRN4, FAM107A,
TNFRSF13B, PLXNA4, ZNF423, TLL1, ZNF276, PDE11A, MAGI2, GALNT17, MAML3, LOC100506459, IMMP2L, PHRF1, ZNF767P, JMJD1C, INS, XKR6, CLECL1, ZBTB20, GRB10, NOS1AP, IGSF5, SPATA2, DENND1A, SYK, CIMAP1B,
MACIR, DOCK2, AGAP2, RRP15, SGCD, LINGO2, NKAIN3, ABCC4, MERTK, SPEF2, VTI1A, CHODL, FOXP1, ALPL, ADARB2, F10, NAV2, CDH4, C6orf47, DCLK1, OR51F1, GPANK1, TG, DNAH11, CNTN6,
DKKL1, ESRRG, HCG22, RNASEL, MAML2, MCTP2, SORCS2, KIF21B, NRXN3, ZFP90, MPV17L2, IL18RAP, CELF4, NPRL3, CHST11, MANBA, SAMD12, BATF, AGPAT1, SORBS2, CPNE4, EFNA5, SLC15A2, ITPR2, FNDC3B,
HMGA2, HYKK, RYR3, IL6R, PCSK9, PCDH9, MOG, EPS15L1, HACE1, MCM8, NEDD4L, CACNB2, PSMD3, VWF, TRIM10, ZBTB46, FMN2, IL17REL, COL27A1, GPSM3, GPLD1, HNF4A, HLA-F, LARGE1, MDGA2,
THSD4, SLC17A3, LY6G6C, ANKS1B, CACNA2D3, CFAP251, CDK6, IL18R1, GP1BA, BABAM2, SDK1, RPS6KB1, LEKR1, LOC100506023, TGFBR3, ATXN1, TSHZ2, GRIK4, CA10, LOC100506047, MLANA, CCSER1, KLKB1, ASAP1, FCRL3,
THADA, SUMF1, SLC9A4, DYSF, GRID1, CCDC141, ARID5B, COL25A1, MARCHF8, EPHA6, TBL2, ALPK2, MECOM, PAK5, ST6GAL1, HCG18, PCDH7, FGF14, STX8, GRIN2A, STX4, CRACD, LPL, NLRP11, USH2A,
CCDC63, CNTNAP5, CTIF, GRID2, ACOXL, MADD, OSBP2, ARHGAP24, TYR, DCC, ZNF385D, APBB1IP, COL13A1, WDR72, TMEM39A, CRHR1, CADPS, RAPGEF5, TENM2, ERC2, CHN2, NDFIP1, PVR, ZNF365, KIRREL3,
CAMTA1, GRIN2B, GRIK2, BAZ1B, SBF2, PSORS1C3, CASC15, GRM5, PLXNA2, CPVL, SNHG28, SPIRE2, KIAA1755, DDAH1, THPO, ARMC9, DPP10, SHBG, LIPA, AKAP6, KIAA1217, SAE1, CDH18, SYNE1, ZFPM2,
SLC39A11, NXN, TAFA1, STK32B, BUD13, SEZ6L, RBFOX3, PSORS1C2, LRP2, PTPRM, TBC1D4, PTGER3, PRKRA, POU2F3, ATP2B4, ARAP1, RAD51B, SAMM50, LINC01551, SHROOM3, CNDP2, CARD9, PLCE1, DPYD, KCNIP4,
PDE10A, CSMD3, MPHOSPH9, ABCB11, SLC30A8, NSD1, MARCHF1, LOC157273, ZFAT, DIPK1A, MSRA, SEMA5A, C1GALT1, MTHFD1L, CAMK1D, COL4A2, RIN2, APOA5, BCAS3, NAALADL2, EVA1A, GALNT2, PHACTR1, CD36, RPL5,
PPP3CA, TF, CD46, RAB3IL1, CLDN14, LRRK1, PIGU, PTPRG, TRIM2, CSGALNACT1, ESR1, LUZP2, KLF12, MEIS1, HS3ST4, ZBTB38, MET, GALNT18, CEP85L, MICAL2, AXDND1, TNKS, FARP1, NXPH1, ITGA4,
PALLD, MMP24, CDH23, ZNF433, TOGARAM2, GTF2H1, ELOVL2, VWA7, CDH11, RPS6KA2, CYFIP1, RSPO2, GRM8, CREB5, PLXDC2, VARS2, SLCO1B1, FGB, FADS3, SLC8A1, SORCS1, CADPS2, KIF26B, DGKQ, FGF12,
CHST12, SLC17A1, IRAK2, SDCBP2, MALRD1, DNAJB11, ITGA9, HLA-B, ANK2, DGKB, POLR1H, PYROXD2, NEGR1, ADH1B, MYO16, ITPA, ADAMTSL3, LINC00578, RNF213, PIEZO2, SPAG16, IL12RB2, HCG9, MAD1L1, GPR75-ASB3,
SNX29, CCDC162P, HK1, RAI1, SHISA9, CUBN, RIMBP2, UNC13C, SYT10, FSTL5, DOCK4, PPM1H, OXR1, TCF4, FAM13A, MYO3B, TFR2, YWHAG, ICAM3, TMEM51, GC, KAT8, EGFL6, EYS, HIVEP3,
GALNTL6, DENND4A, ALDH1A2, IL12A, HSD17B2, LRRTM4, HPGDS, HCP5, ITPR3, PRKCA, CACNG1, UNC5C, SFSWAP, ANKRD11, FRMD6, SMG6, C8orf34, CHMP1A, MCC, GSS, HAPLN1, CSMD2, SLCO3A1, DMD, FHOD3,
BORCS8-MEF2B, FOXN3, PLCB1, PXDNL, HDAC4, PKHD1, HYDIN, TKT, PKIA, ACSS2, SLC22A3, GFRA1, POLR1HASP, LTBP1, UNC5B, DOCK1, RAI14, CMTM8, LAMA1, ZNF827, CPE, HSDL1, RNF39, PSMA4, NFIA,
LRMDA, DNER, KPNB1, LOC643542, PPP2R2B, CYP2C9, LIMCH1, MCTP1, ZBTB16, TP63, CMIP, EBF1, KCTD10, FBXO32, POPDC3, CELF2, PRDM10, ANK3, ASB3, TBC1D22A, GABBR2, PRKCH, CASK, TAP1, ANKS1A,
EGFR, HRG, NPHS2, TIMM23, PKD2L1, RPS11, ADAM12, PDE4B, HEMK1, KALRN, PRDM16, TJP1, ARHGAP17, SLC9A2, BCL11A, SUSD3, ITCH, PTCHD1-AS, PDE3A, NCOR2, A2ML1, LOC388210, IL1R1, STK39, LDLRAD4,
ABI3BP, ZNF804A, AGBL4, ADAMTSL1, ANKRD26P3, ARL15, PTPRJ, NALCN, AACS, HCG23, LDAH, PRKCB, TAS2R38, HNF1B, GCK, ERGIC1, NR5A2, E2F5, NOX4, GATC, BAZ2B, RAB3B, COL23A1, TNR, NCF4,
PDE1C, ABCF1, TTC39B, FAM234A, PSD3, UST, ABCA13, DLC1, RPS6KA1, NOL10, BMPR1B, XPO7, TUBB4B, RRP1B, ZNF385B, DPPA2, ACADS, NBEA, MTUS1, MAGEB10, HBA1, ARHGEF12, ZFHX3, ARHGAP15, TMEM79,
KITLG, CD300A, EGFLAM, CLPTM1L, OFCC1, SMYD3, ADGRV1, VAV3, THSD7A, LAMA2, PRDM7, FGA, C1QB, SYNE2, MIR3135B, TYMP, BNC2, LOC158435, CENPM, DNAAF4, SPTBN1, ADGRB3, WDFY4, ANKRD44, PDE8B,
SHLD1, DBNDD1, ENTREP2, SRGAP1, USP8, ERAP1, AGAP1, SNTG1, SMARCA2, CLIC5, ARHGAP42, RGS7, DIRC3, THSD7B, TSPAN16, WWC1, COL19A1, LOC440600, MYO10, TNP2, ARID1B, HECW1, IPO8, NTRK3, GALNT13,
SLC22A1, KIF16B, KCNN3, RASGRF2, F12, CDH12, IGF1R, SETBP1, IL6, RUNX1, RGS6, ANO2, MYO18B, GUCY1A2, MAST4, PHF20, EXOC3L4, APP, DOK6, ADCY5, ULK4, SNCA, CNBD1, GABRB3, GABRB1,
NLGN1, CYB5B, NFIB, IL7, SLC24A4, HNRNPLL, FGGY, SRGAP3, CHRNA5, NT5C2, CUX2, ANK1, SCUBE1, BTN2A1, STARD13, GRK5, EML6, MTUS2, DISC1, RPL22L1, ITGA1, CEP128, SAMD4A, COL4A1, PKD2,
FSTL4, SLC17A4, GRIA4, CLNK, DACH1, WLS, MIR99AHG, OSBPL3, ICAM5, DDC, PBX2, GAS7, KCNQ5, GIMAP1-GIMAP5, CNTNAP4, KAZN, ABCC1, CR1, CYP19A1, EPHB1, PLEKHA7, PLPP3, HDGFL3, SIK3, SYNPR,
RERE, RAD50, AUTS2, PACRG, SAMD3, ADAMTS7, CNNM2, FMN1, ZFP69, ADAMTS9-AS2, PRUNE2, PIEZO1, SCHIP1, GDF5, JAKMIP1, AOX2P, NCAPH2, CFHR4, TRPM3, PLCG2, KCNJ6, GFI1, TTYH2, MCM2, PBX1,
SCD5, GTF2H4, ABLIM1, CFAP61, GPM6A, GNA12, INSR, LIN28B, SLIT2, LOC728755, MOB3B, CADM1, CHRNB4, ANO3, RPTOR, SAMD12-AS1, ENOX1, AR, RNF43, PADI3, ADCY2, RAB3GAP1, SMAD7, LNPEP, MAP2,
SELP, SLC35F1, GPX2, FAM53B, LHPP, PRR16, ST3GAL1, IQGAP2, CELSR1, FAM135B, MICAL3, KCNQ3, IL36R, SPTA1, WRN, CEP112, DENND1B, HTRA1, EPO, PCSK2, SLC39A8, PARVA, PCSK6, TMEM131L, PEBP4,
PROC, EPB41L4A, TACC2, MAST2, ZC3H3, PARVB, TRIM15, SHC4, MSRB3, IREB2, TBX5, DIS3L2, SASH1, KIAA0825, DNAH5, EXOC4, SGK1, OR51E2, SEMA6D, NR3C2, CNTN1, CAMKMT, KCNIP1, SLIT1, RSPO3,
PLEKHA6, XYLT1, APBB2, LDLRAD3, SYCP2L, EPB41L2, LYRM4, PLA2R1, MCF2L, NCALD, COL26A1, CAV1, PSKH1, STON2, IVD, FCGR2A, SHISA6, POU6F2, PIGQ, GALNT14, TTC7A, DOCK9, FLOT1, ANKFN1, CALCR,
RIT2, MYO5B, MMP26, CAMK4, MSI2, MEGF11, LRFN2, TNNI3K, CCDC170, ATP8A2, TNRC6B, HPSE2, IGSF21, NTN1, MYRIP, CAMK2D, ZNF618, ABHD16A, SLC16A9, TSHR, NKX2-5, SEMA3A, PREX1, PIP5K1B, DNAJC6,
SUCLG2, FLJ45872, ADAMTS17, CERS6, TMEM132C, SPON1, SUGCT, TLE1, ROR1, SPG7, ZNF804B, SHANK2, CYP4F2, TMEM108, DMRT1, DYNC2H1, LOC284395, SPOCK1, SUPT3H, PTPN11, SV2B, LRRK2, LHFPL6, SORBS1, EPAS1,
PLCL1, ZHX2, TRPM1, BICC1, TRIM40, GALP, KIF13B, ALLC, RSU1, BCO2, ZNF536, DEPTOR, WHRN, TOX, ZMAT4, ANTXR1, LEPR, EFEMP1, ATP8B1, TSPAN9, SLC24A2, KCNH1, KCNB1, ATF6, DNAH8,
PML, ARHGAP10, PLG, PKD1L2, RGS14, OSBPL1A, RAB3C, SLC2A13, ADGRD1, RNF150, SLC22A23, GRIP1, MAPK10, TBC1D1, LY86-AS1, TNIK, MAP3K5, NCAM1, JPH3, LOC643339, CDYL2, PCNX2, GNA14, ABCA7, STX1B,
CNNM1, TRMT9B, PRKCQ, VGLL4, HPS5, AMPH, SETD1A, NTRK2, KLHL1, NPFFR2, SLC35F3, CHL1, IKZF1, RIMS2, ZNF512, ADAMTS16, PEPD, VAT1L, KLRB1, TAFA2, UQCC1, LVRN, C3, SMOC1, HSD17B12,
CNOT1, PPP2R2C, COL5A1, RIMS1, PCIF1, SLC22A4, CDKN2B, PLD5, MXD1, ELOVL6, WNT16, PRICKLE1, KCNB2, PLEKHG1, SCARB1, EXT1, SORCS3, STAC, MAP2K5, ATRNL1, ACSS1, WNT3, DIAPH1, RALYL, SULF1,
LSP1, BICD1, CPNE8, CDH8, GMDS, HMGB4, PPM1E, GPATCH4, TAFA5, MYL2, PDLIM5, LRP1, MYLK, MYH11, IL1RAP, LHFPL3, MCPH1, SMC1B, CFAP299, POMGNT2, MMP25, TMEM132B, CRIM1, TTC27, BDNF,
ASPA, NR1I2, PDE7B, PSCA, DNAJC21, NTNG1, NCAM2, GLIS1, CTBP2, PARD3, MYO1D, DGKH, COL4A3, SEMA3E, PAX5, ROBO1, MAGI3, PLA2G4C, CSTA, MEF2C, FAM107B, CABLES1, TMTC1, DOCK8, NCK2,
PRICKLE2, NFATC2, SDK2, ADK, PDGFC, ADRA1A, CORO2A, CLYBL, ARHGEF28, ABTB2, CPNE7, ADAMTS12, ITIH3, PDSS2, FRMD5, OSBPL10, FBXL17, ACADL, XKR4, TRIM9, CYP2C8, EXOC2, CACHD1, ABCA4, MTSS1,
TANC1, CDK14, DGKD, NAT8, STAB2, SELENBP1, ATP6V1G2-DDX39B, IKZF3, CALN1, GRIA1, LINC00536, DGKI, FBLN1, CACNA1E, BAK1, SPATA31H1, LOC339166, SORL1, BMPER, COL11A2, AIG1, SMARCA4, SYT1, FMNL2, EPHA5,
PID1, NRP1, PLTP, SMG7, KIF6, CDH2, DCHS2, DCDC2, GPN1, INSC, FOCAD, SLC45A2, CHD9, PLA2G3, SOX6, SERPINB11, SVIL, KCNT2, LTBP2, GALNT10, LYN, BCAT1, KANSL1, FBN2, ARHGAP22,
CPNE5, DNAH9, FGD4, MYT1L, CCDC102B, UIMC1, KAT2B, LRIG1, SPMIP2, INTS9, RNASET2, MATN2, LST1, ZAN, SCFD2, PPFIBP2, NRCAM, ANO4, ACAN, ZFYVE28, PPA2, ITPK1, USP13, TPM4, SLC1A2,
PTPRR, FARS2, IGF2R, LOC339622, ACTN4, CRACR2A, ATXN7L1, F11, UMODL1, BDNF-AS, PDZRN3, LINC00540, ITGA11, ADGRL3, ENTPD3, LY6G6F, FRAS1, MRAS, FER1L4, KIAA1549L, DYNC1I1, ACSL1, ARSB, PITRM1, EIF6,
IGF2BP2, AXIN1, ZNF516, LOC285692, TTL, RIN3, LOC284294, DAB2IP, ZC3HC1, FIG4, ARHGAP44, CEP89, CRP, PFN3, MYB, COLEC12, BCL2, FARP2, DRC4, MTMR3, NDST4, JARID2, GPR65, PLCB4, LAMB1,
ZNF664-FAM101A, NUTF2, TMEM150B, NBAS, EYA2, TRIP13, GLI3, C12orf43, RALY, TMEFF2, ITGA6, ZNF652, S1PR2, UBASH3B, RNF212, SLC17A2, SSBP3, DOCK5, CPED1, PRCP, SNAPC4, AOPEP, DBH, TLR1, FGD5,
CSK, CCBE1, TMEM135, LOC100128714, DMGDH, ACAD10, MKLN1, FRY, PPARD, AIF1, MSMB, PTPRK, NOL4, BCR, DAGLA, MTARC1, RAB6B, HNMT, COL24A1, TRPM8, CACNG2, TSNARE1, SGMS1, DAPK1, COBLL1,
FAM163A, WNK1, TGM5, ARHGAP8, L3MBTL4, SHB, TCF7L1, CLMN, KLHL32, FUT9, BAALC, TNF, ATP2C2, TPCN2, FLT1, TMEM229B, IRF8, CGNL1, MUC6, ABCG1, FCER1A, PTPRO, TBXAS1, COL22A1, LRBA,
CAPN13, CPLX2, NFASC, DIAPH3, NLRC5, MPP7, TRDMT1, TFRC, FLVCR1, IL1RAPL1, CAST, ARVCF, MLXIPL, AHCYL2, ADAM19, SLC25A21, CPM, ADGRG6, TMEM232, EMC8, NGEF, DNAH6, RBM47, NCR3, TFAP2B,
ELAVL2, AKNAD1, NEBL, GPAA1, INPP4B, PLB1, HHIP, RTEL1, TSPAN18, TLK1, GNB1L, CENPC, FAM171A1, TRIO, MACROD1, IRAK3, LOC100507195, COL8A1, CHD2, COL11A1, PPFIA2, SERPINA1, MTMR10, PLEKHA1, CPQ,
LAMA3, ADAMTS6, VEPH1, TP73, COL28A1, ABCC9, TNFRSF11A, BBS9, ABCC8, IQSEC3, NSF, LNX1, CTDSPL, PKNOX2, BMAL1, RFTN1, BLK, OSBPL6, LOXHD1, KCNAB1, ERC1, RNLS, TCF21, FREM1, ST3GAL3,
PDGFD, KLHL29, FOXP2, MSH3, YAP1, TEAD1, GIGYF1, KCND3, PRKAA1, MUC1, SRPRB, DTNB, N4BP2, ATF6B, SYT6, SPTLC3, MPPED2, PALM2AKAP2, DDR1, CACNB4, AKAP12, APBA2, ZSCAN31, ATP8B4, HLA-DOA,
ADCY9, HPCAL1, ARHGAP26, CENPO, EDIL3, FAM114A1, SPATA2L, PTN, TBC1D15, ATP10A, KCNJ3, PDXDC1, MAPT-AS1, CPT1A

Gene set: all
Root of all terms in the Human Phenotype Ontology. (Human Phenotype Ontology, HP_0000001)
Link: http://jjwanglab.org/gwasdb/gwasdb2/gwasdb2/go_trait/HP:0000001
